USP46
Homo sapiens, miEAA, NPInter mature

microRNAs (30):
hsa-miR-19b-1-5p, hsa-miR-143-3p, hsa-miR-495-3p, hsa-miR-27a-3p, hsa-miR-410-3p, hsa-miR-130a-3p, hsa-miR-548n, hsa-miR-921, hsa-miR-6088, hsa-miR-27b-3p, hsa-miR-30b-3p, hsa-miR-140-3p, hsa-miR-23c, hsa-miR-346, hsa-miR-3182, hsa-miR-5688, hsa-miR-548t-5p, hsa-miR-23a-3p, hsa-miR-4326, hsa-miR-486-3p, hsa-miR-19b-2-5p, hsa-miR-339-5p, hsa-miR-193b-3p, hsa-miR-1237-3p, hsa-miR-4770,
hsa-miR-767-3p, hsa-miR-548e-3p, hsa-miR-588, hsa-miR-23b-3p, hsa-miR-625-3p
